# T cell proliferation

Organism: Bos taurus
Source: Gene Ontology annotations
Aspect: biological process
Evidence codes: IEA electronic annotation; ISA sequence alignment; ISS sequence or structural similarity

The expansion of a T cell population by cell division. Follows T cell activation.

Genes annotated directly (3):
- FKBP1A (FKBP prolyl isomerase 1A): involved in, ISA PMID:11341768
- FKBP1B (FKBP prolyl isomerase 1B): involved in, ISA PMID:12508222
- MSN (moesin): involved in, ISS; IEA

Genes annotated directly: involved in, IEA (4):
- CD70 (CD70 molecule)
- CTPS1 (CTP synthase 1)
- GJA1 (gap junction protein alpha 1)
- RASGRP1 (RAS guanyl releasing protein 1)

Further genes annotated to more specific terms (3):
ELF4, ICAM3, TNFSF18

Identifier: GO:0042098
Synonyms: T lymphocyte proliferation; T-cell proliferation; T-lymphocyte proliferation
Parent terms: is a T cell activation; is a lymphocyte proliferation
Child terms with annotated genes: T cell proliferation involved in immune response (1); immature T cell proliferation (1); alpha-beta T cell proliferation (1)
